Organism: Homo sapiens
Source: miEAA, NPInter mature

microRNAs (1):
hsa-miR-23b-3p

microRNA set: BCS1L
